Organism: Homo sapiens
Source: Harmonizome dataset GeneRIF Biological Term Annotations
Set type: biological term
Association: gene-biological term associations from literature-supported statements describing functions of genes
Measurement: association by literature curation

Genes (168):
IFIH1 USP2 LPAR1 CXCR3 CX3CL1 PDGFB SERPINB7 PTK2 CXCL1 KCNMB1 MAP3K5 MMP2 FASLG ADIPOQ TRAP1 PRKACA IGF1 KCNMA1 BAX CCL2 MST1R PPARG NFE2L2 CXCL16 TGFB2
TGM2 NFAT5 TFRC AGER LTA CD40 ITGB1 SMAD3 DCN NPNT MIR21 MET TGFB1I1 EDN1 PTGS2 ITGA2 DGKE NOX4 DNASE1 TXNIP IL20 ROCK1 CD40LG HPX VEGFA
S1PR2 CCL5 VSIG4 CAV1 NOS2 TNS1 PRKAB1 TP53 USF2 AQP1 ZFYVE9 PRKCA AGTR1 NOX1 BCAR1 KNG1 MMP9 AGT ACP5 JAK2 PTX3 ITGA1 AGTR2 ALOX5 CASR
TRPC3 GFPT1 STAT3 NR3C1 IFNG RIGI ID1 ITGA8 HIF1A CCN1 EIF4E IL1B GCG PRKCD PIK3CA FGF2 BHLHE41 ARID1B IL6 PIAS4 PTK2B EGFR ANGPT2 MX1 MSR1
GJA1 STAT1 YBX1 TRPC6 SPHK1 GATA3 TCF3 TNFAIP8 LAMB2 LAMA5 RHOA ADORA2B TIMP1 MAPK7 NES CRP CCR1 APOE SLC2A1 IFIT1 TNF F2RL1 CCN2 CRTC1 MAPK3
ACE2 AKR1B1 PLCE1 SERPINE1 LDLR S1PR1 GPER1 GAS1 TGFB1 MTOR P2RX4 ADAM15 MIF CCL21 IGF1R MKNK1 F10 LRP1 ILK MAPK1 THBS1 SMAD2 C3 TBX21 LPAR3
CCR2 TLR3 FN1 RAC1 DUSP1 PTEN AKT1 ANXA2 MIR145 BMP7 CCR7 SYK MIR200C IL10 SOCS1 RB1 CRTC2 MAPK14

Set: mesangial
